# GO0060982 coronary artery morphogenesis

Organism: Homo sapiens
Source: miEAA, miRWalk GO mature

microRNAs (58):
- hsa-miR-1-3p
- hsa-miR-101-3p
- hsa-miR-106a-5p
- hsa-miR-106b-5p
- hsa-miR-107
- hsa-miR-10b-5p
- hsa-miR-1180-3p
- hsa-miR-125a-5p
- hsa-miR-126-3p
- hsa-miR-129-5p
- hsa-miR-133a-3p
- hsa-miR-134-5p
- hsa-miR-140-5p
- hsa-miR-144-3p
- hsa-miR-145-5p
- hsa-miR-147a
- hsa-miR-150-5p
- hsa-miR-15a-5p
- hsa-miR-15b-5p
- hsa-miR-16-5p
- hsa-miR-17-5p
- hsa-miR-181a-5p
- hsa-miR-195-5p
- hsa-miR-200b-3p
- hsa-miR-200c-3p
- hsa-miR-205-5p
- hsa-miR-20a-5p
- hsa-miR-20b-5p
- hsa-miR-21-5p
- hsa-miR-23b-3p
- hsa-miR-24-3p
- hsa-miR-27b-3p
- hsa-miR-29b-3p
- hsa-miR-29c-3p
- hsa-miR-302d-3p
- hsa-miR-30a-5p
- hsa-miR-326
- hsa-miR-330-3p
- hsa-miR-335-5p
- hsa-miR-34a-5p
- hsa-miR-34b-3p
- hsa-miR-34b-5p
- hsa-miR-34c-5p
- hsa-miR-361-5p
- hsa-miR-372-3p
- hsa-miR-373-3p
- hsa-miR-378a-3p
- hsa-miR-383-5p
- hsa-miR-424-5p
- hsa-miR-449a
- hsa-miR-484
- hsa-miR-503-5p
- hsa-miR-504-5p
- hsa-miR-520g-3p
- hsa-miR-520h
- hsa-miR-744-5p
- hsa-miR-9-5p
- hsa-miR-93-5p
